nuclear receptor-mediated bile acid signaling pathway
Mus musculus, Gene Ontology annotations

A nuclear receptor-mediated signaling pathway initiated by a bile acid binding to an intracellular receptor of the nuclear receptor protein family, and ending with regulation of a downstream cellular process, e.g. transcription.

Identifier: GO:0038185
Synonyms: farnesoid X receptor signaling pathway; FXR signaling pathway; intracellular bile acid receptor signaling pathway
Parent terms: is a bile acid signaling pathway; is a nuclear receptor-mediated signaling pathway
Aspect: biological process
Evidence codes: IEA electronic annotation; IMP mutant phenotype; ISO sequence orthology

Genes annotated directly (3):
- Arv1 (ARV1 homolog, fatty acid homeostasis modulator): acts upstream of or within, IMP PMID:29491146
- Nr1h4 (nuclear receptor subfamily 1, group H, member 4): involved in, IMP PMID:21757002; ISO; IEA
- Vdr (vitamin D (1,25-dihydroxyvitamin D3) receptor): involved in, IEA; ISO
